Organism: Homo sapiens
Source: Harmonizome dataset TargetScan Predicted Conserved microRNA Targets
Set type: microRNA
Association: target gene-microRNA associations predicted using conserved miRNA seed sequences
Measurement: association by computational motif search

Genes (252):
TRAK1, ACBD4, MYH11, RALGPS1, MBTD1, KCTD5, TOR1AIP2, SLC1A2, KIFBP, TXLNG, NIPA2, TMEM41B, SERPINE2, ISL1, GPR137C, RNF44, CTNNA3, NIPBL, NUP43, FUT9, MIER3, HS3ST3B1, NEFL, KCNN2, ERMN,
FRZB, PCDH15, TRMT10B, ROBO2, RASSF8, ADRA2A, IGSF1, TEAD1, TIPIN, TBC1D12, SYPL1, AMMECR1L, SHISA9, GLB1, SH3GLB1, BCL2, STX11, IFT57, POU5F1, FBXO47, DYNLT3, ZFAND3, ID4, ADO, EMSY,
PROM1, ADGRG2, CDH2, SBF2, RBM39, DNAJC21, MEF2D, TAGAP, CLIC4, OLA1, ADARB1, DIP2C, CCP110, HOXC8, BNIP2, EBF3, PRKCQ, KATNBL1, PTAR1, FGF2, PLXNC1, DEGS1, RBM47, MRGBP, NFKBIZ,
ZNF181, GSTM3, MAPK1IP1L, REPS2, SCAI, GJB3, BAZ2B, PHLPP1, BRAP, ANLN, JMJD1C, ASAP2, ALG10, KMO, PELI2, H3-3A, WIPF1, RIMS2, SORT1, ALG10B, ATP6V1A, GPCPD1, CD28, CUX1, CIITA,
DTL, LRRC58, TMEM26, MEOX2, EPHA5, PARD6B, MEGF9, CBLB, LPP, RICTOR, FZD1, ITGA6, RBMS2, ZMAT3, JADE1, ANKRD50, C3orf80, SMARCA5, THSD7A, FLT3, ARID1B, NAALADL2, LHFPL3, LRRC8D, BMP3,
KDM7A, CAMSAP1, APBB1, PGM3, ANKFY1, VPS37C, GALNT1, EIF2S1, RNF185, PLEKHA8, SLC7A11, ZEB1, SBSPON, CCDC122, CAMTA1, SLITRK3, APBA2, CCDC152, PAM, SERP1, KCNA7, GABARAP, FHL5, SPAG9, DCTN5,
TSHZ2, GRIA4, LAMTOR3, CSRP1, SAR1B, ROBO1, FOXG1, SLC31A1, TCF7, XPO4, USP47, FAM168B, PTGER4, FAM219A, COXFA4, PFKFB2, NECAB1, MAP3K2, CXorf38, PTPN11, RNF26, YTHDF3, GNS, RAB11A, BTLA,
PKN2, FRAS1, SAMD4A, RERE, NOVA1, GDNF, BCL2L11, SLITRK5, APPBP2, PDE7A, ZNF367, CPD, ATP1B2, EPHA7, PALD1, FAM53C, FAM217B, HNRNPA3, ITGB8, YIPF5, MED12L, UBE2N, AEBP2, TFRC, CCNT2,
APBB2, FNDC3A, ARAP2, ARID2, CXADR, SCN3B, EBF1, NFIB, CAPRIN1, PPP3CA, PPP1CB, SUZ12, GLUL, SYNPO2, ZNHIT6, CREB5, TFEC, SAMD12, MPRIP, LDLRAD4, XIAP, RASGRP1, CREBZF, SLCO3A1, ST8SIA3,
UST, FBRS, CREB1, ANKH, PURB, PALM2AKAP2, FAT3, NEXMIF, LSAMP, ZC3H12C, RORA, NUFIP2, SLC5A12, LGSN, SNX27, BTRC, NR3C1, DDHD1, AMOTL1, TMOD2, TAOK1, INO80D, SMCR8, NSD1, ZNRF3,
SLC39A14, TRAF6

Gene list: hsa-miR-3606
Link: http://www.targetscan.org/cgi-bin/targetscan/vert_70/targetscan.cgi?mirg=hsa-miR-3606
